Organism: Homo sapiens
Source: miEAA, miRWalk GO mature

microRNAs (44):
- hsa-miR-1910-5p
- hsa-miR-23a-3p
- hsa-miR-21-5p
- hsa-miR-145-5p
- hsa-miR-378a-5p
- hsa-miR-221-3p
- hsa-miR-215-5p
- hsa-miR-615-3p
- hsa-miR-30b-5p
- hsa-miR-130b-3p
- hsa-miR-744-5p
- hsa-miR-26a-5p
- hsa-miR-197-3p
- hsa-miR-16-5p
- hsa-miR-92b-3p
- hsa-miR-30a-5p
- hsa-let-7b-5p
- hsa-miR-92a-3p
- hsa-miR-148a-3p
- hsa-miR-103a-3p
- hsa-miR-335-5p
- hsa-miR-130b-5p
- hsa-miR-183-5p
- hsa-miR-99a-5p
- hsa-miR-1-3p
- hsa-miR-31-5p
- hsa-miR-192-5p
- hsa-miR-125a-5p
- hsa-miR-106b-3p
- hsa-miR-1260b
- hsa-miR-32-5p
- hsa-miR-320a-3p
- hsa-miR-193b-3p
- hsa-miR-124-3p
- hsa-miR-19b-3p
- hsa-miR-505-3p
- hsa-miR-106b-5p
- hsa-miR-186-5p
- hsa-miR-484
- hsa-miR-125b-5p
- hsa-miR-93-5p
- hsa-miR-155-5p
- hsa-miR-877-3p
- hsa-let-7e-5p

microRNA set: GO0016459 myosin complex
